Organism: Xenopus tropicalis
Source: Alliance of Genome Resources disease annotations
Evidence codes: IEA electronic annotation

Associated genes (1):
- cln6 (CLN6, transmembrane ER protein): implicated via orthology, IEA based on CLN6 (Hsa), Cln6 (Mmu)

Disease: neuronal ceroid lipofuscinosis 6A
A neuronal ceroid lipofuscinosis that is characterized by progressive decline of neurologic function, including visual deterioration in most, cognitive impairment, loss of motor function, and seizures and has material basis in homozygous mutation in the CLN6 gene on chromosome 15q21-q23.
Identifier: DOID:0110729
Synonyms: CLN6; CLN6A; neuronal ceroid lipofuscinosis 6; neuronal ceroid lipofuscinosis 6 variable age of onset
Parent terms: is a autosomal recessive disease; is a neuronal ceroid lipofuscinosis
